Organism: Mus musculus (genes given as human orthologs)
Source: Harmonizome dataset MPO Gene-Phenotype Associations
Set type: phenotype
Association: gene-phenotype associations from phenotyping studies of knockout mice
Measurement: association by various assays depending on phenotype

Genes (25):
IL4R, CD19, MTA2, GNAI2, GIMAP1-GIMAP5, CARD11, STAT6, PPIA, FCER1A, IRF1, IL2, CXCL16, ICOS, GATA1, CD28, TSLP, CCR3, RELB, FOXP3, IL27RA, HEXB, RIOX2, NLRP3, MAP3K14, NFATC2IP

Gene list: abnormal circulating interleukin-4 level
anomaly in the amount in the blood of a soluble factor produced by activated T-cells that induces the expression of MHC class II genes and FC receptors on B-cells and causes their proliferation and differentiation; it also acts on T-cells, mast cells and several other hematopoietic lineage cells (Mammalian Phenotype Ontology, MP_0008601)
Link: http://www.informatics.jax.org/searches/Phat.cgi?id=MP:0008601
